Relations of Homo sapiens INPP5K in MSigDB transcription factor motif sets, through Pathway Commons

INPP5K has its expression controlled by FOXJ1; GATA1; ZEB1.